# antennal lobe glomerulus DM2

Organism: Drosophila melanogaster
Source: Alliance of Genome Resources curated wild-type expression

Dorso-lateral glomerulus of the adult antennal lobe. It lies dorsomedial to glomerulus VM7 and dorsomedial to glomerulus DM3.

Genes expressed here (5):
- Or33c (Odorant receptor 33c): (adult stage, in situ reporter) PMID:12628173
- Or22b (Odorant receptor 22b): (adult stage, in situ reporter) PMID:16139208; (adult stage, in situ reporter) PMID:12628173; 1 more
- Or22a (Odorant receptor 22a): (adult stage, in situ reporter) PMID:17289577; (adult stage, in situ reporter) PMID:16139208; 7 more
- sNPF (short neuropeptide F precursor): (adult stage, in situ reporter) PMID:20575072; (adult stage, immunohistochemistry) PMID:20575072
- Ent2 (Equilibrative nucleoside transporter 2): (adult stage, in situ reporter) PMID:20371825

Identifier: FBbt:00003971
Synonyms: antennal glomerulus DM2
Parent terms: is a adult olfactory antennal lobe glomerulus
